Organism: Mus musculus (genes given as human orthologs)
Source: Harmonizome dataset Allen Brain Atlas Adult Mouse Brain Tissue Gene Expression Profiles
Set type: tissue
Association: gene-tissue associations by differential expression of gene across tissues
Measurement: gene expression by in situ hybridization

High expression (848):
LRRC72, SLC26A1, PREX1, AIDA, FOXB1, STRC, RAB5C, DNAH7, MARVELD3, CD163, SDHAF3, GJB3, SPAG16, ODAD4, CEP128, IL17F, SLC12A4, SENP1, SYCE1, CALCRL, BEND7, BRCA1, ALKBH4, ZNF639, YDJC,
DEFB116, RPS8, CCDC78, HSPA13, AGXT2, CSN2, SLC2A9, RBM14, CLIP2, RNF41, KIF4A, CLEC4G, GGPS1, HUWE1, CALCR, ADRA2A, FAM161A, SLC26A5, HFM1, ARL14EPL, AUNIP, AMIGO3, ATG2B, MARCHF9, GTF3C2,
ZP3, TEDDM1, DPH2, SUSD5, NRXN1, IQCB1, CNGA4, KLKB1, LRIT2, KCTD10, CDC14A, GPR45, ZDHHC24, GGNBP2, NIPAL3, C10orf53, PRR14L, CPA4, GRM6, TNFAIP3, TRA2B, MYCBPAP, RSPH3, ATE1, FGFR3,
CCDC27, FAM162B, BLTP1, KLHL3, KCNQ1, ANKMY2, GZMK, WDR1, NKTR, MDH1B, ATP8A1, MAP1S, PTER, GALR1, CCNC, ANGPT1, LRRC36, CNTN5, RBL1, TM2D3, RPN2, GLB1L, FOXJ1, USP22, SMARCA5,
FTH1, NOVA1, SP4, OR5AR1, RAB9A, GART, STK33, PRSS33, RAC2, CNR2, SRFBP1, FAM76B, PNMA3, TM7SF3, F2RL2, CASKIN1, TMEM126A, ADAM28, BSX, GPR146, KREMEN2, ADCYAP1, MTHFS, C1orf74, FRAT1,
POU5F2, USP29, TSTD1, SNAPC1, DCAF7, KRTCAP2, PITHD1, LIMK1, CREBRF, MYNN, NEU4, ZNF394, ARMC12, RIMKLB, TTLL8, ECE2, LAMP3, ZDBF2, CLEC1B, RIC1, COL4A2, PPP1R14C, CACNA2D1, WDR41, INAVA,
CCDC82, MMP28, ASL, HTT, ASB4, GPR171, EEF1G, AKR7A2, KIF6, DDX39A, B3GNT1, DCTN4, DYNLRB1, POU2F2, SLC10A1, PYY, YY1, GATC, HCRT, OR52D1, SOX11, OS9, PTGIS, NFRKB, TPH1,
APOF, SLC37A1, PLAGL1, SPCS1, OR8H1, ADAMTS2, TMEM222, LY96, TIMP1, TMEM179, C5orf63, PGRMC1, PPM1N, OGFOD1, TPMT, RFX7, CFAP54, CDX2, MRGPRE, SEMA5A, NFATC3, KLF2, CCDC15, B4GALT4, EPB41L4A,
RCN1, ALDH1A3, AMY2B, CGREF1, GPC4, ASPM, GRN, PAM, TENT5A, OOEP, SDC2, TGDS, GATA5, TRIM56, FBXL2, LRRC63, PIGV, A1BG, ATAD5, GPLD1, MMP20, HPRT1, PTK6, MARCHF7, MACROH2A1,
PRSS36, DNHD1, ZFYVE27, CCDC68, PCSK1, RRM1, COL6A6, CYP2J2, KDELR2, ELF1, ZDHHC12, MLST8, ZFP57, DNAJC16, DNAH5, ATOH1, L3MBTL1, CST6, MAGEH1, AMDHD2, PGRMC2, KCNE3, FHL1, APOA5, SAMHD1,
RDH14, KMT2E, PLCD3, VWA3A, AK2, AHCY, ADAMTS1, PIK3R4, PLXNC1, ANKS6, ALG5, ZMYM5, FXYD6, RMDN1, LY9, MEMO1, MOCS3, FARSB, RP1L1, RABL2A, OR56A3, GPR19, NTPCR, HTRA2, PLA2G12A,
TRO, CSMD3, CLCA2, NPVF, NOM1, C18ORF21, SETD5, CCDC61, FSCN3, ACADVL, HINT2, BUB3, CASTOR2, DUSP11, ELP2, ADGRE5, CUTC, DYNLT4, CARTPT, PPP6C, ZNF830, HYOU1, ATP13A5, CGRRF1, CDH18,
ITIH3, ERBB4, LOC100129924, PRMT2, ADIPOQ, FZD5, COL22A1, SPATA24, IL20RB, VAPB, OC90, TGFBR1, NKAIN2, MS4A8, UMPS, N4BP2, ZNF410, MAGEE2, DPT, GRM2, SOX2, ARHGAP6, OBI1, NTAN1, TMPO,
REST, FBXO25, NOB1, MARVELD1, AMD1, CSDE1, ZNF25, NRP1, N4BP1, IQCK, SELP, PODXL2, DYNC2H1, CCDC60, GDPD3, MCF2, CNPY3, CCSER1, QPCTL, PITX2, CHMP2A, TEX47, PKP3, PCDHA3, GPM6A,
GPR83, POC1B, AKAP7, GRTP1, UBE2E3, BIRC3, ALMS1, GC, MEA1, TBC1D19, FBXO10, CRACR2B, SLC10A7, NOTCH4, TRMT1, ZNF280D, APEX2, GPR17, MYD88, CRELD2, ARMCX1, RHBDD2, SUPT6H, DNAAF5, PCBD1,
FAM234B, PSMB4, PDXK, COL4A4, SNAPC3, TBPL2, ADAMTS12, GLYR1, ORMDL3, MRGPRD, CDHR2, NLGN2, SPMAP1, GPALPP1, KANSL2, FGF20, GNAI2, C1GALT1C1, IZUMO1R, SARAF, SCRIB, IL4, ZAP70, ZFYVE16, OR51I2,
ANKUB1, SCG2, ZBTB39, CEBPA, AASDHPPT, DONSON, TMX1, MYOM3, RCN2, MTNAP1, PRG2, NOP58, LAD1, PMCH, TMEM67, DNAH2, RIPK2, SETD1A, ZNF462, TUBGCP3, EPCAM, PCDHA11, KAZN, PPEF2, NR0B1,
SLC49A4, ZFAND2B, CCNYL1, MPPED2, POT1, CHEK2, CD69, HDAC2, ZMYND10, KRTAP13-2, C1S, IFT43, HUS1B, RALBP1, CAPN6, IP6K1, NXPE2, ASNSD1, SIGIRR, KLK12, ICA1L, OR5I1, ATG16L2, NLRC4, LEPR,
SETD4, ZNF407, EZH2, AGBL3, CTXN2, TAF9, EBF3, CD109, STARD4, LRRC66, KRTDAP, ASTN1, CDH5, ATG4A, BDH2, SKAP1, SAV1, CFAP77, SASH3, DTYMK, ANKRD65, ALG6, ATG5, SLC13A5, SV2A,
NME2, DYTN, EPGN, RBSN, CXCL10, STK4, C3orf52, AKAP8L, TECTA, XBP1, RPS25, ST8SIA3, CATSPER3, CLEC12A, MRPS34, CREB1, DOHH, EIF3H, WDR55, ATXN7L3B, HDAC10, CSNK1D, HMBS, LHX9, GALNS,
CELSR3, CACNA2D4, RPS23, EXOC3, SFXN1, YWHAQ, ABHD8, PRMT1, MAK, AKNAD1, ARHGAP27, IL1B, IDS, FGGY, MSRB2, CYB561A3, ARHGAP19, SYT5, ZMYM3, USP24, HDC, SAMSN1, STK26, ARL4A, SLC17A9,
FOXA1, SCRG1, FCGR2B, VKORC1L1, BRMS1L, CST11, NXPE4, NUDT2, ZSWIM5, FZD9, PLET1, CAAP1, PABPN1, LSAMP, CD83, C2, CD44, CPSF4, RAB2A, OTP, GSX1, DPEP2, RPAIN, RPS11, GHRHR,
EFCAB9, OR11A1, TNFRSF10A, NR5A1, EMC6, PLEK, ETFBKMT, BTRC, MCFD2, HACD4, ATPAF2, GABRQ, ALDH3B1, KCNMB1, SPMIP9, HSPA5, SCNN1A, POLE3, WDR64, ART5, SPEM2, LMBR1, TMED4, CRYZL1, DAND5,
CARMIL3, FAM149A, TMEM175, LFNG, TFR2, FAM161B, GSPT2, IFIT1B, NPHS2, MECP2, SYN2, CCDC180, COL24A1, PCBP4, RPL31, MUC15, KIAA0753, PTP4A2, ASCL2, CISH, LRRC18, HDAC11, BBS7, INTS8, MRNIP,
ILF3, BPI, BMP10, SERPINA12, DEDD, KEAP1, ZYG11A, CHRM3, MID2, C1D, STKLD1, RBM4, CRTC3, NMUR2, FSCN2, PLEKHH2, YME1L1, PXYLP1, PGLYRP3, RNASE9, BEX4, SEC24D, PTGR2, TMEM106C, MIS18BP1,
KDM5A, SET, MINDY4, GLI1, MYH7, NENF, NTSR2, ASB1, CLPTM1L, PRKRIP1, TSR2, LIPT1, CEP170, FNDC9, KIAA1328, ANXA9, IL33R, PUSL1, ZCCHC12, CAPN7, SETDB1, P2RX6, CPLANE1, AADAT, RAD23B,
TMEM145, SLC44A2, NUB1, MORC3, MRPS31, FXR2, SERGEF, LCA5, GAST, ATP13A4, BTNL9, IL13RA2, BCL3, RAB3C, NHS, SSU72, DNAH1, PSEN1, NXT1, BBS9, ZMYM4, ZBTB20, URM1, WDFY4, MLANA,
PDIA6, PRPSAP2, ZNF764, RBM5, C5orf34, NPHP3, MRPL17, F8, RAD51B, ALOX5, CHID1, PLA2G1B, DCSTAMP, GKAP1, ALDH4A1, RBM3, WDR6, DERA, C2orf68, RWDD2A, HDAC6, CENPM, FGF3, ALDOB, TLR9,
PLA2G6, BLOC1S2, TTLL9, SPG11, RS1, ATRAID, UFSP1, CNTRL, ATF7, LHFPL2, CEPT1, AMOTL2, NOP56, PLXDC2, DNAH9, DNAJB9, CFAP100, SLC6A19, CYP21A2, BAIAP3, PUS7, FAM8A1, SLC5A9, ECI2, PARP10,
FZD8, GLRX2, PSMG1, P2RY14, EXOSC7, GET1, ZNF519, RPS19, SEMA4A, CFAP44, NUP155, HNRNPF, CPXCR1, SUMO1, NAP1L5, TRPT1, MAP3K19, FAM20B, CDADC1, DOK2, NSG2, AURKAIP1, HSP90B1, CISD2, ARHGEF15,
LRRIQ4, KLF15, YWHAG, PALM2AKAP2, GALNT13, RIT2, IKZF4, ETNPPL, PPM1M, RAI14, DDOST, CYBB, CDHR4, AAMP, ANKRD23, SGSM1, DNAH11, NCAM2, FIS1, CBLN2, CMA1, RPS27L, SSR1, UBALD1, PTBP2,
SYT10, SCGB3A1, TRMT2A, BMPER, FLCN, C5, SPATA9, SAMD14, PTPRH, RPL30, AS3MT, CYYR1, ITGAM, EMP1, USE1, ERH, CBLN4, TMTC4, ABRACL, GHRL, ADAM7, ARHGAP4, ZC3H8, TMEM87B, PTCHD1,
DCAF10, NTSR1, NAA25, RYR3, CHRNA2, PNMA5, MMP14, TRPM7, TSPAN10, PIGL, TRAF3IP2, RING1, WIPF2, TLR2, NAPEPLD, SLC35A4, NUP205, KIFAP3, MAN2B2, KRT84, ZCWPW1, SNX33, ANAPC4, GPX3, ZAN,
SRSF1, MFSD2A, CLNK, WTIP, GP1BB, BRD3, CACNG4, VPS50, SEMA4G, SND1, REV3L, PLAAT1, NUDCD1, SLC5A12, FKBP15, NFS1, E2F5, NUP210, NSUN3, FBXL19, COLEC10, GDF15, GIMAP8

Low expression (734):
CYP4A11, MRPL46, ZFAND1, WDR76, C1QTNF5, HSD17B1, TRDMT1, KLK8, H2BC18, UPP1, ADAD1, ANKRD53, TBXA2R, TMEM213, KDM7A, FAM78A, SPECC1, MOB3C, TRIAP1, TTC36, CD3D, EIF1AX, CDV3, TENT4B, HOATZ,
EXOC2, RAB8A, MAD2L1, RNF19A, ARHGAP22, SYCN, THOC2, KLC3, FBXL18, SLC41A2, COL5A1, CCDC93, POLRMT, PKN3, MRGPRX1, PLPP6, RAB32, IFNB1, NHP2, TMEM135, GBGT1, POLR3G, GORAB, TMEM220, RBM20,
CD7, DFFA, TBR1, PAQR3, ZNF174, CLEC16A, TFEB, SHBG, TRMT13, PABPC1L, TXLNG, ARHGAP9, HARBI1, SEC14L4, CYP27B1, SLC37A4, RASEF, ZFP37, MFAP1, ANKMY1, ANKRD12, ESF1, MZB1, CD70, DHDH,
FBXL20, DMRT2, IFT70B, DUOXA2, OSTF1, RRP1B, EPOP, TUFT1, SPTY2D1, MFSD8, SNTB2, UBA1, ADGRG7, CABCOCO1, CDS1, SNIP1, METTL13, B4GALNT3, RAB11B, CCDC102A, RIPK1, PADI3, MLLT10, PYCR1, EDEM2,
C2orf76, ITGA6, RNF182, ROBO4, ALOX12B, CYP2U1, TAMM41, KCNK6, NCF1, LRRIQ3, CAV2, MANBAL, PRSS35, KLHL6, COQ8A, PLD1, CPAP, SLC28A1, ACTC1, ZBTB43, ARB2A, NR6A1, IL24, RIBC1, LOC728763,
HAUS3, TCEANC2, SLC60A2, SRARP, THAP7, ZC3H18, GSTK1, THAP11, MLLT6, LRP4, DCP2, TMEM60, APOB, LYPLA2, SAXO4, LMX1A, ADRA1D, IGF2BP2, CBY2, RAB4B, MRPL24, LIAT1, GRXCR1, ITGAL, REPS2,
DPH1, SYDE1, FAM47A, RUNX1T1, HEBP2, TNFSF12, LRRC56, TCF20, ZRANB3, NUP210L, KLHL28, BLZF1, FLNC, STK10, SLC38A9, CDK6, CCDC166, CLEC4F, RIN3, SOAT1, EMILIN3, DEF6, MZT1, LOC100129520, E2F4,
LCN10, SLC36A3, SCMH1, SEPTIN12, FGD4, UBE2D1, RFT1, LPIN3, BCL2L15, PEBP4, TYK2, NOL8, ALG1, SMCR8, TTC23, SSTR4, TADA1, LAS1L, PRADC1, TBX20, MS4A1, XKR7, FHIP1A, RCOR1, TMEM106A,
CHCT1, AIFM1, DIMT1, DMAC1, EHD1, KRT39, ZNF583, PLEKHO1, LZTS2, GPR63, GLCCI1, DSC1, GPBAR1, MRPL55, SF3B5, ZNF48, ADGRE1, TAS2R4, MYF5, NMUR1, RSL24D1, PGAP6, PGPEP1, GPR152, PARP4,
KRT24, FBXO47, OVOS2P, UBALD2, KLB, H3C15, PLEKHO2, TAF1C, SPRY3, TPRG1, GDNF, MSH3, IL20RA, ENTPD7, CLIP1, SLC7A2, USF3, GRIA3, TAF5L, IL23A, CHDH, FAM163B, RRAS, LCAT, WDR62,
TESC, SLC4A11, FLT4, CCDC174, CTR9, ANGPTL2, TMED7, NQO1, LYSMD1, AMTN, CFAP70, DNAJC28, CHIT1, VNN1, ATP2B2, MAN1C1, EQTN, RBM28, COQ3, ESCO2, MAD2L2, STYK1, LZTS1, PXMP4, PRKD2,
UPK2, HDLBP, UNC50, DTWD1, DCUN1D3, KLHL38, ENTR1, NPLOC4, ATP6V0D2, ACTA1, TASL, VSIG1, CCDC157, SLC66A2, SPATA18, FANCM, NAPA, ETV1, JAGN1, CCDC110, KRT5, P3H2, SLC4A10, PCDHGA4, UFM1,
CD53, TMEM230, LCLAT1, C8G, LTB, MMP24, TOPBP1, ARAP3, MYOC, FAM228B, SUN3, LRIG2, POP5, ALOXE3, TMEM231, CAND1, SLCO5A1, DPP7, MRPL18, OLA1, APBA2, ITK, FZD1, RAB33B, ARF4,
TMC5, PDLIM4, CCR1, RNF4, ABO, GPD1, KCTD15, YWHAB, FOXK1, MVP, TXLNA, LOC728637, IDO2, SLC25A45, MYBL2, ITPA, SNAP23, NANOS2, KLF12, RSL1D1, ZNF775, MTMR2, CIAPIN1, ZSCAN30, HOXB5,
LMNB2, LRRC14B, MCU, PAIP1, KCTD17, TLN2, G0S2, RHBDD3, MIA3, GBF1, TSSK1B, AQP11, GPBP1L1, RAD1, TGM1, TC2N, SUGCT, VAX2, MAP2K7, CD36, HOXD4, LAMA5, RTF2, EID2, VGLL3,
ADCK2, CRB2, RXFP4, ZBTB45, LPCAT4, E2F8, PEX16, DMRTC2, CDCA5, TAS2R14, FILIP1L, APOBEC2, STARD3, EFCAB11, MIA2, GRK6, IFI16, PSRC1, DESI2, ATG14, HOXD12, PAQR5, PSCA, SMIM1, ANXA6,
B2M, OSBPL2, CSGALNACT1, STAB2, NKAPL, HECTD1, RNF157, EPS15, MYO6, CAPN3, SCUBE3, ERF, HOXC10, SYNGR4, GPR18, LRRC39, ATG4C, METTL4, MYL1, KLHL20, SLC25A46, PDGFB, SPNS3, ATP5MJ, MED16,
MEN1, PLEKHD1, MYADML2, OTC, MRE11, SLC38A5, BTBD10, TTBK1, MAB21L4, IFT20, SORBS1, CKM, DIAPH1, ABCE1, PACSIN3, NPPC, PGAP3, PKD1L3, TRIM72, DIPK2A, ENO3, WASHC5, CALN1, OTUD7B, PLCE1,
C1RL, TSACC, SLC13A4, VCPIP1, TRIML1, KCNC3, YIPF1, ARL4D, SELENOK, CFAP91, CCDC191, CELA2A, GPR160, FDXACB1, GEMIN8, COX20, LAMC3, TXNDC8, ARL9, PTCD3, RBPJL, NSMCE3, CYP1B1, GANC, MAB21L3,
FSIP1, MBD3, INTS6, F2RL3, TTLL6, PTN, TSC22D2, KCNG1, CHRAC1, USPL1, ZBTB11, PI16, CDK5, KIF2B, ZC3H4, KCNN3, IARS2, CNKSR1, ARHGEF2, TTLL4, ASIC4, CD8A, FAM120A, RIGI, POLR2G,
NIFK, RNF220, OAS2, MYOF, SMAD3, MYRFL, SDR42E1, MTUS1, SEPTIN6, FURIN, CPEB3, FOXR2, AREL1, RMC1, TDP2, LAMP5, CDC42BPA, COL23A1, VAMP3, GPR155, TEX56P, ORC4, CALHM6, GPRC6A, GFRA4,
TLCD3A, CCDC171, PPP3CC, C6orf120, LGALSL, CIMIP4, MAST3, CEP76, CAP2, MEGF10, EEA1, SHROOM4, BCDIN3D, RECQL, DRC9, IL2RA, LGI1, RABGEF1, TMEM221, JMJD1C, PCP2, RPGRIP1L, DCPS, HLA-A, SLC35G1,
ARL13B, REG3A, FAM219B, CLMB, PRSS27, AGBL1, FNDC4, ADGRG3, CDX4, TNS4, DNAJC18, CITED2, ZDHHC11, PHF21B, NAALADL1, TBX6, KCNA1, ATP2A2, SLC16A12, NFIB, TOB2, TM6SF1, SPAG8, HOXB2, ULK4,
DACT2, SCIN, ICA1, MARCHF10, FCGR1A, LRRC8E, INSM1, ADD2, CPA2, TMEM81, NDUFB6, SVIP, KRT35, MAGEA10, KRT32, ZBTB26, CCND3, EVC2, P2RX4, NEB, TRIM35, SLC12A8, DHX37, DHPS, SUCNR1,
C5orf47, CHMP2B, TGM4, RARB, TTN, B4GALT2, TIPE2, GPRIN3, CAVIN4, POFUT1, SLC25A53, BCL9L, MEX3A, ABCG1, TMEM243, C15orf61, ETV3, HEPACAM2, HYKK, MCEE, LRRK1, UNC13D, BCL7A, QRFPR, PPM1L,
HES6, SMC4, BMPR1B, BRCC3, PLS1, ADGRG2, GIT1, SMTNL1, CDC42SE1, NPM2, SPDL1, GRAMD2A, CIPC, HS3ST1, RNF181, OGG1, LIN54, TNNT3, ACTR2, NPHP4, RBAK, ZNF668, SERTAD3, NPR1, DUSP5,
TPX2, VSX1, TOGARAM1, ZBTB7A, NDUFB3, STX8, DDX49, PTEN, IPPK, FBXL9P, GAPDHS, ELOA, FHDC1, HPD, KIF20A, TECRL, UGP2, FUT1, FABP1, CYP1A2, USP44, TMEM26, LPAR4, ZNF322, BABAM2,
RAB5IF, LAMTOR1, SAP30L, SAXO6, SYTL1, F11, SEC13, SIX6, TRPA1, ELP4, XPO4, U2AF2, CUL9, PPP1R14B, TUSC1, SLC2A8, SLC25A5, HAUS7, IGHMBP2, ANKIB1, ALKBH2, NSUN5, CAPN1, GAPDH, MYLK4,
KCNA3, KCNA6, SARM1, ZWILCH, CIITA, COIL, CRLF1, NASP, TOP1, RASSF3, TWIST1, PCNX2, INSM2, SMC6, HMGCL, MYOG, DOK1, PPP1CA, PELP1, XRCC3, ATP6V1G3, SCNN1B, LAMTOR3, RUVBL2, SFPQ,
ACTRT2, ADAP2, GGT7, OTUD6B, ODAD3, MAP3K6, S100A14, CELA1, POLR2J

Set: dorsal tuberomammillary nucleus, intermediate part (histaminergic)
